Organism: Candida albicans SC5314
Source: Gene Ontology annotations
Aspect: biological process
Evidence codes: IEA electronic annotation

Genes annotated directly (2):
- CBK1 (serine/threonine protein kinase): acts upstream of or within, IEA
- YPT31 (Rab family GTPase): acts upstream of or within, IEA

GO term: positive regulation of exocytosis
Any process that activates or increases the frequency, rate or extent of exocytosis.
Identifier: GO:0045921
Synonyms: up regulation of exocytosis; up-regulation of exocytosis; upregulation of exocytosis
Parent terms: is a regulation of exocytosis; is a positive regulation of secretion by cell
Regulates: positively regulates exocytosis
